# Colesevelam

Organism: Homo sapiens
Source: DSigDB
Evidence: text mining of abstracts

Genes named with it (6):
- GCG (glucagon): PMID 22281473, 21199265, 21199265, 22446171, 22446171, 23250357
- HBB (hemoglobin subunit beta): PMID 23866087, 24024750, 20634176, 22807633, 20581432, 24918798
- BFAR (bifunctional apoptosis regulator): PMID 22432790, 19998408, 21593203, 20044510, 23257920, 23257920
- INS (insulin): PMID 20059361, 22281473, 21831167, 21856592, 22432790, 20551301
- GIP (gastric inhibitory polypeptide): PMID 21199265, 22446171, 22134839, 21958333, 23057494
- FGF19 (fibroblast growth factor 19): PMID 22446171, 20725912, 20725912, 21180614, 22134839, 22473838
